# NONMMUG002350

Organism: Mus musculus
Source: miEAA, NPInter mature

microRNAs (3):
mmu-miR-199a-5p mmu-miR-199b-5p mmu-miR-6240
